15572690-SuppTable5a
Homo sapiens, Harmonizome dataset GeneSigDB Published Gene Signatures

Study: PMID:15572690
Link: http://genesigdb.org/genesigdb/signaturedetail.jsp?signatureId=15572690-SuppTable5a
Set type: PubMedID
Association: gene-PubMedID associations by PubMedID of publication reporting gene signature
Measurement: association by data aggregation

Genes (56):
- UBR4 (ubiquitin protein ligase E3 component n-recognin 4)
- FMNL1 (formin like 1)
- ARL8B (ARF like GTPase 8B)
- CITED2 (Cbp/p300 interacting transactivator with ED-rich tail 2)
- YTHDC1 (YTH N6-methyladenosine RNA binding protein C1)
- SFPQ (splicing factor proline and glutamine rich)
- COPA (coat protein complex I subunit alpha)
- BAG6 (BAG cochaperone 6)
- CHD7 (chromodomain helicase DNA binding protein 7)
- MARCHF6 (membrane associated ring-CH-type finger 6)
- ERO1B (endoplasmic reticulum oxidoreductase 1 beta)
- ANTKMT (adenine nucleotide translocase lysine methyltransferase)
- PCBD2 (pterin-4 alpha-carbinolamine dehydratase 2)
- CAD (carbamoyl-phosphate synthetase 2, aspartate transcarbamylase, and dihydroorotase)
- ARID1A (AT-rich interaction domain 1A)
- SNORD35B (small nucleolar RNA, C/D box 35B)
- SPTBN1 (spectrin beta, non-erythrocytic 1)
- MAPK14 (mitogen-activated protein kinase 14)
- POLR2A (RNA polymerase II subunit A)
- E2F8 (E2F transcription factor 8)
- C6orf62 (chromosome 6 open reading frame 62)
- DIAPH1 (diaphanous related formin 1)
- GOLGA4 (golgin A4)
- GRB2 (growth factor receptor bound protein 2)
- ZNF746 (zinc finger protein 746)
- SEC31A (SEC31 homolog A, COPII component)
- FMC1 (formation of mitochondrial complex V assembly factor 1)
- SEM1 (SEM1 26S proteasome subunit)
- MICOS13 (mitochondrial contact site and cristae organizing system subunit 13)
- ATP2A3 (ATPase sarcoplasmic/endoplasmic reticulum Ca2+ transporting 3)
- FOXM1 (forkhead box M1)
- TMEM208 (transmembrane protein 208)
- NDUFS6 (NADH:ubiquinone oxidoreductase subunit S6)
- ATP5MJ (ATP synthase membrane subunit j)
- WSB1 (WD repeat and SOCS box containing 1)
- FBXW11 (F-box and WD repeat domain containing 11)
- SMC4 (structural maintenance of chromosomes 4)
- CLTC (clathrin heavy chain)
- FOXP1 (forkhead box P1)
- CIAO1 (cytosolic iron-sulfur assembly component 1)
- GANAB (glucosidase II alpha subunit)
- ELOB (elongin B)
- MICOS10 (mitochondrial contact site and cristae organizing system subunit 10)
- HIVEP1 (HIVEP zinc finger 1)
- WAS (WASP actin nucleation promoting factor)
- SMARCA2 (SWI/SNF related BAF chromatin remodeling complex subunit ATPase 2)
- BAZ2A (bromodomain adjacent to zinc finger domain 2A)
- FAM76B (family with sequence similarity 76 member B)
- CNOT3 (CCR4-NOT transcription complex subunit 3)
- DDX17 (DEAD-box helicase 17)
- TOP2B (DNA topoisomerase II beta)
- WNK1 (WNK lysine deficient protein kinase 1)
- MRPS24 (mitochondrial ribosomal protein S24)
- DPM3 (dolichyl-phosphate mannosyltransferase subunit 3, regulatory)
- SNRPD2 (small nuclear ribonucleoprotein D2 polypeptide)
- APAF1 (apoptotic peptidase activating factor 1)
